# response to hypoxia (GO:0001666)

Organism: Mus musculus
Source: miEAA, GO Annotations indirect mature

microRNAs (246):
mmu-miR-298-5p, mmu-miR-677-5p, mmu-miR-451a, mmu-miR-149-5p, mmu-miR-453, mmu-miR-466l-5p, mmu-miR-449b, mmu-miR-467g, mmu-miR-759, mmu-miR-511-3p, mmu-miR-3471, mmu-miR-1892, mmu-miR-17-5p, mmu-miR-672-3p, mmu-miR-34c-5p, mmu-miR-429-3p, mmu-miR-3103-3p, mmu-miR-467e-5p, mmu-miR-23b-3p, mmu-miR-7578, mmu-miR-466n-3p, mmu-miR-466f, mmu-miR-467h, mmu-miR-199a-5p, mmu-miR-297a-5p,
mmu-miR-760-5p, mmu-miR-452-5p, mmu-miR-29c-3p, mmu-miR-140-5p, mmu-miR-674-5p, mmu-miR-301b-3p, mmu-miR-200a-3p, mmu-miR-1839-5p, mmu-miR-101a-3p, mmu-miR-542-3p, mmu-miR-218-5p, mmu-miR-1199-5p, mmu-miR-381-3p, mmu-miR-27a-5p, mmu-miR-132-3p, mmu-miR-1198-5p, mmu-miR-362-5p, mmu-miR-103-3p, mmu-miR-200c-3p, mmu-miR-669f-3p, mmu-miR-425-5p, mmu-miR-5101, mmu-miR-1896, mmu-miR-302a-3p, mmu-miR-324-3p,
mmu-let-7b-5p, mmu-miR-712-5p, mmu-miR-466a-3p, mmu-miR-466n-5p, mmu-miR-302d-3p, mmu-miR-5104, mmu-miR-466a-5p, mmu-miR-29b-3p, mmu-miR-410-3p, mmu-miR-703, mmu-miR-342-3p, mmu-miR-764-5p, mmu-miR-344d-3p, mmu-miR-3473a, mmu-miR-143-3p, mmu-miR-466e-5p, mmu-miR-694, mmu-miR-2136, mmu-miR-339-3p, mmu-miR-3097-3p, mmu-miR-133a-3p, mmu-miR-23a-3p, mmu-miR-1298-5p, mmu-miR-5107-5p, mmu-miR-466e-3p,
mmu-miR-125b-5p, mmu-miR-543-3p, mmu-miR-122-5p, mmu-miR-26a-5p, mmu-miR-804, mmu-miR-30a-5p, mmu-miR-34b-5p, mmu-miR-128-3p, mmu-miR-129-5p, mmu-miR-30d-5p, mmu-miR-34a-5p, mmu-miR-22-3p, mmu-miR-3072-3p, mmu-miR-687, mmu-miR-107-3p, mmu-miR-1927, mmu-miR-31-5p, mmu-miR-669l-5p, mmu-miR-717, mmu-miR-350-3p, mmu-miR-1193-5p, mmu-miR-590-3p, mmu-miR-126a-3p, mmu-miR-15a-5p, mmu-miR-1967,
mmu-miR-449c-5p, mmu-miR-320-3p, mmu-miR-27a-3p, mmu-miR-466m-3p, mmu-miR-669m-3p, mmu-miR-466f-5p, mmu-miR-188-5p, mmu-miR-431-5p, mmu-miR-1897-5p, mmu-miR-148a-3p, mmu-miR-384-5p, mmu-miR-181a-5p, mmu-miR-466f-3p, mmu-miR-882, mmu-miR-344e-3p, mmu-miR-669e-5p, mmu-miR-466j, mmu-miR-20a-5p, mmu-miR-216a-5p, mmu-miR-467f, mmu-miR-704, mmu-miR-5120, mmu-miR-16-5p, mmu-miR-144-3p, mmu-miR-29a-3p,
mmu-miR-743a-3p, mmu-miR-3064-3p, mmu-miR-146b-5p, mmu-miR-5119, mmu-miR-665-3p, mmu-miR-1192, mmu-miR-546, mmu-miR-3071-5p, mmu-miR-466d-5p, mmu-miR-210-3p, mmu-miR-219a-5p, mmu-miR-340-5p, mmu-miR-3082-5p, mmu-miR-883b-5p, mmu-miR-106a-5p, mmu-miR-297b-3p, mmu-miR-27b-3p, mmu-miR-449a-5p, mmu-miR-3066-5p, mmu-miR-210-5p, mmu-miR-362-3p, mmu-miR-136-5p, mmu-miR-1958, mmu-miR-291a-3p, mmu-miR-466h-5p,
mmu-miR-3089-5p, mmu-miR-377-3p, mmu-miR-541-5p, mmu-miR-582-5p, mmu-miR-466d-3p, mmu-miR-466g, mmu-miR-378b, mmu-miR-139-5p, mmu-miR-499-5p, mmu-miR-5135, mmu-miR-30e-5p, mmu-miR-3074-2-3p, mmu-miR-758-3p, mmu-miR-1942, mmu-miR-466m-5p, mmu-miR-24-3p, mmu-miR-667-3p, mmu-miR-1947-5p, mmu-miR-212-3p, mmu-miR-1933-3p, mmu-miR-150-5p, mmu-miR-184-3p, mmu-miR-615-3p, mmu-miR-501-5p, mmu-miR-10b-5p,
mmu-miR-1187, mmu-miR-145b, mmu-miR-466i-3p, mmu-miR-19a-3p, mmu-miR-105, mmu-miR-9-5p, mmu-miR-19b-3p, mmu-miR-141-3p, mmu-miR-216b-5p, mmu-miR-466k, mmu-miR-338-3p, mmu-miR-379-5p, mmu-miR-203-3p, mmu-miR-743b-3p, mmu-miR-93-5p, mmu-miR-124-3p, mmu-miR-3473d, mmu-miR-329-3p, mmu-miR-137-3p, mmu-miR-30c-5p, mmu-miR-669m-5p, mmu-miR-342-5p, mmu-miR-539-3p, mmu-miR-343, mmu-miR-466o-3p,
mmu-miR-195a-5p, mmu-miR-185-5p, mmu-miR-706, mmu-miR-146a-5p, mmu-miR-3100-3p, mmu-miR-741-3p, mmu-miR-467b-5p, mmu-miR-17-3p, mmu-miR-495-3p, mmu-miR-23b-5p, mmu-miR-466i-5p, mmu-miR-294-3p, mmu-miR-1943-5p, mmu-miR-466l-3p, mmu-miR-466p-5p, mmu-miR-669c-3p, mmu-miR-302b-3p, mmu-miR-221-3p, mmu-miR-489-3p, mmu-miR-145a-5p, mmu-miR-33-5p, mmu-miR-30b-5p, mmu-miR-295-3p, mmu-miR-669g, mmu-miR-3065-5p,
mmu-miR-876-5p, mmu-miR-669p-5p, mmu-miR-146a-3p, mmu-miR-466q, mmu-miR-101b-3p, mmu-miR-709, mmu-miR-200b-3p, mmu-miR-3084-3p, mmu-miR-339-5p, mmu-miR-384-3p, mmu-miR-434-3p, mmu-miR-223-3p, mmu-miR-669f-5p, mmu-miR-1195, mmu-miR-713, mmu-miR-10a-5p, mmu-miR-669a-5p, mmu-miR-1a-3p, mmu-miR-7b-5p, mmu-miR-335-3p, mmu-miR-20b-5p
